# negative regulation of catecholamine secretion

Organism: Sus scrofa
Source: Gene Ontology annotations
Aspect: biological process
Evidence codes: IBA biological aspect of ancestor; IEA electronic annotation; ISS sequence or structural similarity

Any process that stops, prevents, or reduces the frequency, rate or extent of the regulated release of a catecholamine.

Genes annotated directly (2):
- CHGA (chromogranin A): involved in, IBA; IEA; ISS
- SYT4 (synaptotagmin 4): involved in, IEA

Further genes annotated to more specific terms (2):
- ADRA2A (adrenoceptor alpha 2A)
- ADRA2C (adrenoceptor alpha 2C)

Identifier: GO:0033604
Synonyms: down regulation of catecholamine secretion; down-regulation of catecholamine secretion; downregulation of catecholamine secretion
Parent terms: is a regulation of catecholamine secretion; is a negative regulation of amine transport; is a negative regulation of secretion by cell
Regulates: negatively regulates catecholamine secretion
Child terms with annotated genes: negative regulation of norepinephrine secretion (2)
